negative regulation of chromosome condensation
Bos taurus, Gene Ontology annotations

Any process that stops, prevents or reduces the frequency, rate or extent of chromosome condensation.

Identifier: GO:1902340
Synonyms: down regulation of chromosome condensation; down regulation of eukaryotic chromosome condensation; down regulation of nuclear chromosome condensation; down-regulation of chromosome condensation; down-regulation of eukaryotic chromosome condensation; down-regulation of nuclear chromosome condensation
Parent terms: is a regulation of chromosome condensation; is a negative regulation of chromosome organization
Regulates: negatively regulates chromosome condensation
Child terms with annotated genes: negative regulation of mitotic chromosome condensation (2)
Aspect: biological process
Evidence codes: IEA electronic annotation

Genes annotated directly (2):
- CTPS1 (CTP synthase 1): involved in, IEA
- EP300 (E1A binding protein p300): involved in, IEA

Further genes annotated to more specific terms (2):
- BAZ1B (bromodomain adjacent to zinc finger domain 1B)
- SMARCA5 (SWI/SNF related, matrix associated, actin dependent regulator of chromatin, subfamily a, member 5)
